microRNA set: NONHSAG055388
Species: Homo sapiens
Database: miEAA, NPInter mature

microRNAs (14):
- hsa-miR-125a-3p
- hsa-miR-125b-5p
- hsa-miR-15b-5p
- hsa-miR-16-1-3p
- hsa-miR-195-3p
- hsa-miR-22-3p
- hsa-miR-28-3p
- hsa-miR-296-3p
- hsa-miR-3139
- hsa-miR-331-3p
- hsa-miR-424-5p
- hsa-miR-497-3p
- hsa-miR-665
- hsa-miR-708-3p
